# negative regulation of cell communication

Organism: Rattus norvegicus
Source: Gene Ontology annotations
Aspect: biological process
Further genes annotated only to more specific terms: 1685
Evidence codes: IEA electronic annotation

Any process that decreases the frequency, rate or extent of cell communication. Cell communication is the process that mediates interactions between a cell and its surroundings. Encompasses interactions such as signaling or attachment between one cell and another cell, between a cell and an extracellular matrix, or between a cell and any other aspect of its environment.

Genes annotated directly: involved in, IEA (6):
- Hdac2 (histone deacetylase 2)
- Inha (inhibin subunit alpha)
- Hmgcr (3-hydroxy-3-methylglutaryl-CoA reductase)
- Hdac1l (histone deacetylase 1-like)
- Hdac1 (histone deacetylase 1)
- Pten (phosphatase and tensin homolog)

Identifier: GO:0010648
Parent terms: is a regulation of cell communication; is a negative regulation of cellular process
Regulates: negatively regulates cell communication
Child terms with annotated genes: negative regulation of signal transduction (1551); negative regulation of cell communication by electrical coupling (2); negative regulation of hormone secretion (112); negative regulation of synaptic transmission (64); negative regulation of transmission of nerve impulse (10); negative regulation of Wnt protein secretion (1); negative regulation of retrograde trans-synaptic signaling by neuropeptide (1)
